Organism: Homo sapiens
Source: DSigDB
Evidence: PubChem bioassay activity

Targets (26):
- ALDH1A1 (aldehyde dehydrogenase 1 family member A1): Potency 0.1585 uM; Potency 2.2387 uM
- ALOX15 (arachidonate 15-lipoxygenase): Potency 0.631 uM; Potency 1.2589 uM
- AR (androgen receptor): Ratio Potency (uM) 27.8822 uM
- ATXN2 (ataxin 2): Potency 22.3872 uM
- CBX1 (chromobox 1): Potency 31.6228 uM
- CYP1A2 (cytochrome P450 family 1 subfamily A member 2)
- CYP2C19 (cytochrome P450 family 2 subfamily C member 19): Potency 6.3096 uM
- CYP2C9 (cytochrome P450 family 2 subfamily C member 9): Potency 1.5849 uM; Potency 12.5893 uM
- CYP2D6 (cytochrome P450 family 2 subfamily D member 6 (gene/pseudogene)): Potency 25.1189 uM
- EHMT2 (euchromatic histone lysine methyltransferase 2): Potency 0.7943 uM; Potency 3.9811 uM
- FEN1 (flap structure-specific endonuclease 1): Potency 0.7519 uM
- GLA (galactosidase alpha): Potency 11.2202 uM
- GLS (glutaminase): Potency 0.631 uM
- HPGD (15-hydroxyprostaglandin dehydrogenase): Potency 3.1623 uM
- HSP90AA1 (heat shock protein 90 alpha family class A member 1)
- MPHOSPH8 (M-phase phosphoprotein 8): Potency 23.7781 uM; Potency 25.1189 uM
- NFKB1 (nuclear factor kappa B subunit 1): Potency 7.9433 uM
- POLB (DNA polymerase beta): Potency 0.7943 uM
- POLH (DNA polymerase eta): Potency 3.1623 uM
- POLI (DNA polymerase iota): Potency 1.7783 uM
- POLK (DNA polymerase kappa): Potency 1.6834 uM; Potency 22.3872 uM
- RGS4 (regulator of G protein signaling 4): Potency 15.003 uM
- TDP1 (tyrosyl-DNA phosphodiesterase 1): Potency 5.0119 uM; Potency 15.8489 uM
- THPO (thrombopoietin): Potency 5.0119 uM
- TP53 (tumor protein p53): Potency 19.9526 uM
- VDR (vitamin D receptor): Potency 35.4813 uM

Compound: Masoprocol
